Gene set: BARASERTIB
Species: Homo sapiens
Database: Enrichr library DGIdb Drug Targets 2024
Set type: protein targets of a drug or compound
Resource: https://dgidb.org/

Genes (9):
- AURKB (aurora kinase B)
- KDR (kinase insert domain receptor)
- PDGFRA (platelet derived growth factor receptor alpha)
- LCK (LCK proto-oncogene, Src family tyrosine kinase)
- RET (ret proto-oncogene)
- FYN (FYN proto-oncogene, Src family tyrosine kinase)
- PDGFRB (platelet derived growth factor receptor beta)
- KIT (KIT proto-oncogene, receptor tyrosine kinase)
- AURKA (aurora kinase A)
